# RISC complex binding (GO:1905172)

Organism: Mus musculus
Source: miEAA, GO Annotations indirect mature

microRNAs (2):
mmu-miR-297a-5p, mmu-miR-340-5p
